Curated Gene Ontology annotations of one organism
Evidence codes: ISS sequence or structural similarity

DNA binding (molecular function, GO:0003677)
- clp (CRP-like protein Clp): enables, ISS

DNA-binding transcription factor activity (molecular function, GO:0003700)
- clp: enables, ISS

L-tryptophan 2,3-dioxygenase activity (molecular function, GO:0004833)
- kynA (Tryptophan 2,3-dioxygenase): enables, ISS

cyclic-di-GMP binding (molecular function, GO:0035438)
- clp: enables, ISS

glycerol kinase activity (molecular function, GO:0004370)
- glpK (Glycerol kinase): enables, ISS

heme binding (molecular function, GO:0020037)
- kynA: enables, ISS

protein dimerization activity (molecular function, GO:0046983)
- clp: enables, ISS

protein homodimerization activity (molecular function, GO:0042803)
- hemF (Oxygen-dependent coproporphyrinogen-III oxidase): enables, ISS

transaldolase activity (molecular function, GO:0004801)
- tal (Transaldolase): enables, ISS

glycerol metabolic process (biological process, GO:0006071)
- glpK: involved in, ISS

regulation of DNA-templated transcription (biological process, GO:0006355)
- clp: involved in, ISS

Organism: Xanthomonas euvesicatoria pv. vesicatoria str. 85-10
